microRNA set: histone deacetylase regulator activity (GO:0035033)
Species: Homo sapiens
Database: miEAA, GO Annotations indirect mature

microRNAs (63):
- hsa-miR-10a-5p
- hsa-miR-1178-3p
- hsa-miR-125a-5p
- hsa-miR-126-5p
- hsa-miR-1277-5p
- hsa-miR-140-3p
- hsa-miR-1468-3p
- hsa-miR-193a-3p
- hsa-miR-193b-3p
- hsa-miR-199a-3p
- hsa-miR-203a-3p
- hsa-miR-21-5p
- hsa-miR-214-3p
- hsa-miR-218-5p
- hsa-miR-26b-5p
- hsa-miR-30a-5p
- hsa-miR-30b-5p
- hsa-miR-30c-5p
- hsa-miR-30d-5p
- hsa-miR-30e-5p
- hsa-miR-3163
- hsa-miR-3190-5p
- hsa-miR-33a-5p
- hsa-miR-33b-5p
- hsa-miR-34a-5p
- hsa-miR-3613-3p
- hsa-miR-3662
- hsa-miR-3680-3p
- hsa-miR-371b-5p
- hsa-miR-373-5p
- hsa-miR-374b-3p
- hsa-miR-3926
- hsa-miR-421
- hsa-miR-4280
- hsa-miR-4282
- hsa-miR-4325
- hsa-miR-433-3p
- hsa-miR-4480
- hsa-miR-450b-5p
- hsa-miR-4524a-5p
- hsa-miR-4524b-5p
- hsa-miR-4775
- hsa-miR-4795-3p
- hsa-miR-496
- hsa-miR-497-3p
- hsa-miR-507
- hsa-miR-548aj-5p
- hsa-miR-548aw
- hsa-miR-548f-5p
- hsa-miR-548g-5p
- hsa-miR-548s
- hsa-miR-548x-5p
- hsa-miR-557
- hsa-miR-590-3p
- hsa-miR-616-5p
- hsa-miR-664a-3p
- hsa-miR-7154-5p
- hsa-miR-7703
- hsa-miR-8060
- hsa-miR-877-5p
- hsa-miR-888-5p
- hsa-miR-892b
- hsa-miR-92a-3p
